# Coagulation defects

Organism: Homo sapiens
Source: Enrichr library PheWeb 2019
Set type: genes mapped to variants associated with a trait
Resource: http://pheweb.sph.umich.edu/

Genes (29):
- ABHD5 (abhydrolase domain containing 5, lysophosphatidic acid acyltransferase)
- ADAM29 (ADAM metallopeptidase domain 29)
- ADGB (androglobin)
- ATP1B1 (ATPase Na+/K+ transporting subunit beta 1)
- CCDC181 (coiled-coil domain containing 181)
- CCDC9B (coiled-coil domain containing 9B)
- DLEU1 (deleted in lymphocytic leukemia 1)
- DNAAF6 (dynein axonemal assembly factor 6)
- EPS8L1 (EPS8 signaling adaptor L1)
- F5 (coagulation factor V)
- FIRRM (FIGNL1 interacting regulator of recombination and mitosis)
- FOXN3 (forkhead box N3)
- HGF (hepatocyte growth factor)
- LDHB (lactate dehydrogenase B)
- MAGEB18 (MAGE family member B18)
- MDGA2 (MAM domain containing glycosylphosphatidylinositol anchor 2)
- NCKAP5 (NCK associated protein 5)
- NME7 (NME/NM23 family member 7)
- PHGR1 (proline, histidine and glycine rich 1)
- RADX (RPA1 related single stranded DNA binding protein, X-linked)
- RNF128 (ring finger protein 128)
- RP11-613M10.9
- SHB (SH2 domain containing adaptor protein B)
- SLC19A2 (solute carrier family 19 member 2)
- SLC9A7 (solute carrier family 9 member A7)
- TCF3 (transcription factor 3)
- YWHAZ (tyrosine 3-monooxygenase/tryptophan 5-monooxygenase activation protein zeta)
- ZDHHC17 (zDHHC palmitoyltransferase 17)
- ZNF621 (zinc finger protein 621)
